Alveolar capillary cell, Alveolar capillary
Mus musculus, CellMarker 2.0

Papers: Capillary cell-type specialization in the alveolus. Nature 2020 (PMID 33057196)
Tissue: Alveolar capillary
Condition: normal

Marker genes (3):
- Ca4 (carbonic anhydrase 4): experiment (PMID 33057196)
- Ednrb (endothelin receptor type B): experiment (PMID 33057196)
- Apln (apelin): experiment (PMID 33057196)
